Disease: Gallbladder Disease 1
Species: Caenorhabditis elegans
Database: Alliance of Genome Resources disease annotations
Identifier: DOID:9004618
Synonyms: CHOLELITHIASIS, LOW PHOSPHOLIPID-ASSOCIATED; GBD1; LPAC
Parent terms: is a gallbladder disease; is a Gallstones
Evidence codes: IEA electronic annotation

Associated genes (11):
- pgp-1 (Multidrug resistance protein pgp-1): implicated via orthology, IEA based on Abcb4 (Mmu)
- pgp-12 (P-GlycoProtein related): implicated via orthology, IEA based on Abcb4 (Mmu)
- pgp-14 (P-glycoprotein 14): implicated via orthology, IEA based on Abcb4 (Mmu)
- pgp-2 (ABC-type xenobiotic transporter): implicated via orthology, IEA based on Abcb4 (Mmu)
- pgp-3 (Multidrug resistance protein pgp-3): implicated via orthology, IEA based on Abcb4 (Mmu)
- pgp-4 (P-GlycoProtein related): implicated via orthology, IEA based on Abcb4 (Mmu)
- pgp-5 (P-GlycoProtein related): implicated via orthology, IEA based on Abcb4 (Mmu)
- pgp-6 (P-GlycoProtein related): implicated via orthology, IEA based on Abcb4 (Mmu)
- pgp-7 (P-GlycoProtein related): implicated via orthology, IEA based on Abcb4 (Mmu)
- pgp-8 (P-GlycoProtein related): implicated via orthology, IEA based on Abcb4 (Mmu)
- pgp-9 (P-GlycoProtein related): implicated via orthology, IEA based on Abcb4 (Mmu)
